Relations of Homo sapiens TAPT1 in curated interaction databases, through Pathway Commons

TAPT1 interacts with ATP2A1 (BioGRID) [PMID 34079125]; CA9 (BioGRID) [PMID 28692057]; CANX (IntAct/BioGRID) [PMID 29568061]; CCNB1 (BioGRID) [PMID 17408621]; CIT (BioGRID) [PMID 31586073]; CKAP4 (BioGRID) [PMID 34079125]; CLEC4E (BioGRID) [PMID 34709727]; DERL1 (BioGRID) [PMID 34079125]; DNAJC1 (BioGRID) [PMID 33957083]; DNAJC16 (BioGRID) [PMID 33957083]; DNAJC25 (BioGRID) [PMID 33957083]; ELOVL5 (BioGRID) [PMID 34079125]; EMD (BioGRID) [PMID 34079125]; FDX1 (BioGRID) [PMID 26496610]; GCG (BioGRID) [PMID 30713523]; HSD17B10 (BioGRID) [PMID 22496890]; KCNS3 (IntAct/BioGRID) [PMID 28514442, 33961781]; LNPK (BioGRID) [PMID 34079125]; LRRC59 (BioGRID) [PMID 32788342, 34079125]; LSM5 (BioGRID) [PMID 34133714]; MAPT (BioGRID) [PMID 29382714]; OTULINL (BioGRID) [PMID 31056421]; PBXIP1 (BioGRID) [PMID 33961781]; PRDX2 (BioGRID) [PMID 26496610]; RAB7A (BioGRID) [PMID 34432599].
TAPT1 interacts with RAB9A (BioGRID) [PMID 34079125]; RAD51 (BioGRID) [PMID 26496610]; RIC3 (IntAct/BioGRID) [PMID 26186194, 28514442, 33961781]; RPN1 (BioGRID) [PMID 34079125]; RPN2 (BioGRID) [PMID 34079125]; SEC61B (BioGRID) [PMID 32788342, 34079125]; SEC62 (BioGRID) [PMID 34079125]; SEC63 (BioGRID) [PMID 33957083]; SEMA7A (IntAct/BioGRID) [PMID 28514442]; SMAD1 (BioGRID) [PMID 36370851]; SMURF1 (BioGRID) [PMID 36370851]; ST7 (BioGRID) [PMID 29395067]; STUM (BioGRID) [PMID 33961781]; SUCO (IntAct/BioGRID) [PMID 26496610]; TCTN3 (IntAct/BioGRID) [PMID 26638075]; TMPRSS11B (BioGRID) [PMID 34709727]; TMPRSS4 (BioGRID) [PMID 34709727]; TRIO (BioGRID) [PMID 26496610]; TXNDC15 (IntAct/BioGRID) [PMID 26186194, 28514442, 33961781]; TXNDC5 (BioGRID) [PMID 26496610]; ZBTB2 (BioGRID) [PMID 33301849]; ZMYM1 (BioGRID) [PMID 26496610].